Organism: Homo sapiens
Source: Enrichr library Reactome 2022
Set type: genes taking part in a curated pathway
Resource: https://reactome.org/download-data

Genes (21):
- CTRB1 (chymotrypsinogen B1)
- AMN (amnion associated transmembrane protein)
- MTR (5-methyltetrahydrofolate-homocysteine methyltransferase)
- LMBRD1 (LMBR1 domain containing 1)
- PRSS58 (serine protease 58)
- ABCD4 (ATP binding cassette subfamily D member 4)
- MMUT (methylmalonyl-CoA mutase)
- MMACHC (metabolism of cobalamin associated C)
- CBLIF (cobalamin binding intrinsic factor)
- LDLRAP1 (low density lipoprotein receptor adaptor protein 1)
- CUBN (cubilin)
- ABCC1 (ATP binding cassette subfamily C member 1 (ABCC1 blood group))
- TCN1 (transcobalamin 1)
- TCN2 (transcobalamin 2)
- PRSS3 (serine protease 3)
- MTRR (5-methyltetrahydrofolate-homocysteine methyltransferase reductase)
- MMAB (metabolism of cobalamin associated B)
- CTRB2 (chymotrypsinogen B2)
- MMADHC (metabolism of cobalamin associated D)
- CD320 (CD320 molecule)
- LRP2 (LDL receptor related protein 2)

Set: Cobalamin (Cbl, Vitamin B12) Transport And Metabolism R-HSA-196741
